# hypoxia-inducible factor-1alpha signaling pathway

Organism: Homo sapiens
Source: miEAA, miRPathDB GO Biological process mature

microRNAs (2):
- hsa-miR-138-1-3p
- hsa-miR-27a-3p
